diadenosine triphosphate catabolic process
Candidozyma auris, Gene Ontology annotations

The chemical reactions and pathways resulting in the breakdown of diadenosine triphosphate, a derivative of the nucleoside adenosine with three phosphate groups attached.

Identifier: GO:0015964
Synonyms: diadenosine triphosphate breakdown; diadenosine triphosphate catabolism; diadenosine triphosphate degradation
Parent terms: is a diadenosine polyphosphate catabolic process
Aspect: biological process
Evidence codes: IEA electronic annotation

Genes annotated directly (1):
- B9J08_000646: acts upstream of or within, IEA
